# decreased germ cell number

Organism: Mus musculus
Source: Mouse Genome Informatics, Mammalian Phenotype annotations of single-gene genotypes
Further genes annotated only to more specific terms: 681

reduced numbers of any of the reproductive (generative) cells of a multicellular organism, whether they are undifferentiated or fully differentiated

Genes whose perturbation gives this phenotype (24):
- Tbpl1 (TATA box binding protein-like 1): Tbpl1<tm1Saco>/Tbpl1<tm1Saco> PMID:11463376
- Dnd1 (DND microRNA-mediated repression inhibitor 1): Dnd1<Ter>/Dnd1<+> PMID:3860691
- Bcl2l2 (BCL2-like 2): Bcl2l2<Gt(ROSA)41Sor>/Bcl2l2<Gt(ROSA)41Sor> PMID:11420255
- Gja1 (gap junction protein, alpha 1): Gja1<tm1Kdr>/Gja1<tm1Kdr> PMID:10208994
- Sox3 (SRY (sex determining region Y)-box 3): Sox3<tm1.1Lja>/Y PMID:14585968
- Zfp296 (zinc finger protein 296): Zfp296<tm1Miya>/Zfp296<tm1Miya> PMID:28963472
- Ahr (aryl-hydrocarbon receptor): Ahr<tm1Bra>/Ahr<tm1Bra> PMID:10910997
- Fanca (Fanconi anemia, complementation group A): Fanca<tm1.1Wong>/Fanca<tm1.1Wong> PMID:12913077; Fanca<tm1Wong>/Fanca<tm1Wong> PMID:12913077
- Ythdc2 (YTH domain containing 2): Ythdc2<em1Chhe>/Ythdc2<em1Chhe> PMID:28809393; Ythdc2<em2Chhe>/Ythdc2<em2Chhe> PMID:28809393
- Klhl10 (kelch-like 10): Klhl10<tm1Zuk>/Klhl10<+> PMID:15136734
- Cdk5rap2 (CDK5 regulatory subunit associated protein 2): Cdk5rap2<an>/Cdk5rap2<an>
- Map7 (microtubule-associated protein 7): Map7<Gt(ROSABetageo)1Sor>/Map7<Gt(ROSABetageo)1Sor> PMID:10837026
- Kif18a (kinesin family member 18A): Kif18a<gcd2>/Kif18a<gcd2> PMID:12855593; Kif18a<gcd2>/Kif18a<gcd2> PMID:16822657; Kif18a<gcd2>/Kif18a<gcd2> PMID:25824710
- Rxrb (retinoid X receptor beta): Rxrb<tm1Ipc>/Rxrb<tm1Ipc> PMID:8557197
- Pds5b (PDS5 cohesin associated factor B): Pds5b<tm1Jmi>/Pds5b<tm1Jmi> PMID:17652350
- Msh4 (mutS homolog 4): Msh4<tm1Wed>/Msh4<tm1Wed> PMID:10809667
- Aktip (AKT interacting protein): Fts/Fts PMID:20969841
- Mirc5: Mirc5<tm1Jae>/Mirc5<tm1Jae> PMID:21844366
- Zfx (zinc finger protein X-linked): Zfx<tm1Dcp>/Zfx<+> PMID:9187153
- Fancc (Fanconi anemia, complementation group C): Fancc<tm1Mgo>/Fancc<tm1Mgo> PMID:8704201
- Wt1 (WT1 transcription factor): Wt1<tm1Asc>/Wt1<+> PMID:11509181; Wt1<tm1Asc>/Wt1<tm1Asc> PMID:11509181
- Insl3 (insulin-like 3): Insl3<tm1Imad>/Insl3<tm1Imad> PMID:10319319
- Lin28a (lin-28 homolog A): Lin28a<tm1Egm>/Lin28a<tm1Egm> PMID:23378032; Lin28a<tm1.1Gqda>/Lin28a<tm1.1Gqda> PMID:23378032
- Ar (androgen receptor): Ar<tm1Fcl>/Y PMID:17360365

Identifier: MP:0002209
Synonyms: decreased number of germ cells; germ cell depletion; germ cell hypoplasia; reduced germ cell number; reduced number of germ cells
Parent terms: is a abnormal germ cell morphology
Child terms with annotated genes: absent germ cells (9); decreased male germ cell number (656); decreased oocyte number (95); decreased primordial germ cell number (29)
